Chronic neutrophilic leukemia
Homo sapiens, Orphanet rare diseases and associated genes

A rare myeloproliferative neoplasm characterized by sustained peripheral blood neutrophilia, bone marrow hypercellularity due to neutrophilic granulocyte proliferation, and hepatosplenomegaly. Other organs may be infiltrated in addition. Microscopically, the bone marrow shows an increase in proportion of myelocytes and mature neutrophils, but no significant dysplasia in any of the cell lineages. Peripheral blood neutrophils are mostly segmented, although band forms may also be substantially increased. Cytogenetic abnormalities are absent in most cases. The disease is slowly progressive with progredient neutrophilia followed by anemia and thrombocytopenia. Transformation to acute myeloid leukemia may occur.

Identifier: ORPHA:86829
Parent terms: is a Myeloproliferative neoplasm

Associated genes (1):
- CSF3R (colony stimulating factor 3 receptor): disease-causing somatic mutation(s), PMID:23656643
